Organism: Homo sapiens
Source: Harmonizome dataset NURSA Protein Complexes
Set type: protein complex
Association: protein-protein complex associations by identification of protein in complex recovered using IP-MS
Measurement: protein complex by immuno-precipitation followed by mass spectrometry

Genes (233):
CNOT1, U2AF1, C4B, RPL37A, SRRM2, FIP1L1, EEF1A2, MAD1L1, RIF1, ENO1, RPL8, KPNA6, DSP, EWSR1, DSG1, DHX30, EIF4A2, RPL7, VIM, RBM14, CCT6A, ELOA, H2BC10, PABPC1, NKRF,
RPL11, NONO, PRDX6, RBM25, PKM, CCT4, HNRNPH2, SNRNP40, SF3A1, IK, GATAD2A, ARHGAP27, TOE1, ACTB, TAF15, DDX42, H4C16, DDX19A, GATAD2B, HNRNPM, HSPA6, ARHGEF2, NELFCD, SEPTIN9, RPS14,
RANBP2, NAT10, HNRNPK, CHD8, POLDIP3, ANAPC7, G3BP1, CPSF7, DMAP1, MYH9, FNBP4, HSP90AA1, TAP1, ACTL6A, LMNA, RAVER1, CAPRIN1, SFPQ, TFIP11, API5, CTNND1, GTSE1, RPS8, RPLP0, PRPF8,
SNRPA1, TUBA3E, PRDX2, CKAP5, PAXIP1, ACTC1, PRP4K, RBBP4, HDAC2, GEMIN5, MAP2K2, RFC2, RPL10A, RUVBL1, HNRNPUL1, RUVBL2, KPNA2, TARDBP, U2AF2, NUMA1, CCT5, SNRPN, NFATC2IP, DDX46, HSP90AB1,
TBL1XR1, YLPM1, HSPA5, PLEC, PKP3, MATR3, CCAR1, AHNAK, HSPA1L, SF3B1, RPS4Y1, WRNIP1, DHX15, PRPF31, EEF1A1, PRPF4, TUBB, DDIT4, NPM1, EML3, CPSF6, DDX23, EIF4A3, CNOT12, RPL22,
TPR, RPRD2, PRDX1, ANLN, SNRPF, PCBP2, CCT3, PRPF19, SRPK1, HSPA8, PDCD6, MRPL39, DCD, IVNS1ABP, RPL19, GTF3C3, DDX39A, TOP2B, RBM39, FUS, MKI67, RPS27A, RPL13, RPL7A, UBR5,
DHX9, SART1, USP39, NUCLEOLIN, RBM10, KLHL7, SNRPA, PRPF3, PTBP1, HNRNPU, SF3B3, SP1, HSPA1B, PIAS2, SCAF8, NELFB, KIF23, RRN3, INTS1, PUM1, KDM3A, SF3B6, EFTUD2, TUBA1B, CHERP,
SNRPE, ALDOA, RACGAP1, GTPBP4, HNRNPA1, CNOT9, TOP2A, SHCBP1, RXRB, PRKDC, MCM10, NDRG1, RPL15, CCT2, RAB11FIP5, CNOT3, TRIP13, TCOF1, PUF60, ADAMTS19, CTTN, SNRPD3, PARP1, PLRG1, HSPB1,
PRPF6, GTF2I, NCOR1, PHGDH, SF3A3, ETS2, RPS3, KHDRBS1, DDX5, ILF3, RFC3, CD2, XRCC6, RBM17, RCOR1, CDC16, DIDO1, CDC5L, PCBP1, RPS6, DDX17, RBM6, SMU1, TRRAP, SMARCA4,
SF3B2, COPZ1, RPLP2, U2SURP, SNRNP200, ZC3HAV1, MDC1, HDAC1

Gene list: BL3628 (KDM3A)
